Organism: Xenopus laevis
Source: Alliance of Genome Resources disease annotations
Evidence codes: IEA electronic annotation

Associated genes (2):
- tsr2.L (TSR2, 20S rRNA accumulation, homolog L homeolog): implicated via orthology, IEA based on TSR2 (Hsa)
- tsr2.S (TSR2, 20S rRNA accumulation, homolog S homeolog): implicated via orthology, IEA based on TSR2 (Hsa)

Disease: Diamond-Blackfan anemia 14 with mandibulofacial dysostosis
A Diamond-Blackfan anemia characterized by Diamond-Blackfan anemia, bilateral microtia, and cleft palate that has material basis in hemizygous mutation in the TSR2 gene on chromosome Xp11.22.
Identifier: DOID:0111897
Synonyms: DBA14; TSR2-RELATED CONDITION
Parent terms: is a X-linked recessive disease; is a Diamond-Blackfan anemia; is a Mandibulofacial Dysostosis
